Organism: Homo sapiens
Source: Harmonizome dataset GWASdb SNP-Phenotype Associations
Set type: phenotype
Association: gene-phenotype associations by manual GWAS curation
Measurement: genetic association by data aggregation from genome-wide association and other genetic association studies

Genes (178):
CDKN2B-AS1, WNT4, GREB1, FGD6, VEZT, IL33, PDE1C, ATRNL1, CEP112, OR9Q1, CALD1, FHOD3, MKKS, KSR2, SYNE1, ESR1, FLJ40288, FN1, CCDC33, PRIM2, DNMBP, TM7SF3, KBTBD12, PGR, BCAP29,
DNM3, ANGPT1, SPOCK3, SNTA1, FHIT, ALG8, KCNN3, RPE65, ILRUN, CDH12, FXYD3, IRAG1, FGG, SELENOW, PGLYRP3, TFAP2D, COL4A2, MDGA2, GADL1, MTMR3, IL17RC, PXMP4, ONECUT3, NRP1, TNRC6B,
RIIAD1, NFASC, BET1L, IFNLR1, WNT3A, CDH4, RMDN2, SNX27, CDC42SE1, FBLIM1, SLC35F3, PANX1, ARK2C, HNF1B, ZNF423, TLR10, ASCC2, KCNG2, LOC643623, USP10, APBA2, KAT2B, LINC00189, ADAM12, CACNA2D3,
LINGO2, DCC, ABCC1, FARP1, CACNA1C, OGFRL1, FRMD8, CPED1, TTC23, PCSK6, IQSEC3, ITPR2, MAN1B1, NEDD4L, SHROOM3, LOC146513, ZMYND15, TTYH1, LOC100507195, BTNL2, ALKBH6, DOCK1, CLIP3, SRGAP1, SCARB1,
PTPRO, PAQR5, GPA33, ADARB2, AIFM2, SP100, GTSF1, RNF168, RNLS, CNBD1, FAM13A, DPH6, FOXP1, MRPL23, PRLR, ARHGEF10, PPA2, DLG2, PRKN, GNAI1, NUDT3, PITPNM3, FGFR2, DOCK5, CDH23,
LRP1, DGKI, TMEM222, NRG3, CEP128, DSCAML1, DAB1, PKHD1, GABRB1, AADACL3, ARID1A, INSC, LOXHD1, MARCHF1, MTHFR, SLIT3, MROH2A, RAI1, LOC100287010, MTUS1, ADGRB3, SASH1, ONECUT2, MAGI1, NDFIP1,
XRN1, BBS12, GSTO1, ROBO2, TMPRSS4, SH2D7, CETN4P, PCSK2, SPPL2A, VWDE, CDYL2, PALLD, CTIF, KCTD16, FOXN3, CDHR3, IFNAR2, FYN, CTNND2, TTC12, HEATR1, RIC1, LINC01630, GAS2, CACNG2,
PEX1, GLRA3, MAPK4

Set: abnormality of the uterus
An abnormality of the uterus. (Human Phenotype Ontology, HP_0000130)
Link: http://jjwanglab.org/gwasdb/gwasdb2/gwasdb2/go_trait/HP:0000130
